Set: complement component C3b binding
Species: Homo sapiens
Database: Harmonizome dataset GO Molecular Function Annotations 2023
Description: Interacting selectively and non-covalently with the C3b product of the complement cascade. (Gene Ontology, GO_0001851)
Link: http://amigo.geneontology.org/amigo/term/GO:0001851
Set type: molecular function
Association: gene-molecular function associations from curated gene annotations
Measurement: association by literature curation

Genes (11):
- CFH (complement factor H)
- CFHR1 (complement factor H related 1)
- CFHR2 (complement factor H related 2)
- CFHR3 (complement factor H related 3)
- CFHR4 (complement factor H related 4)
- CFHR5 (complement factor H related 5)
- CR1 (complement C3b/C4b receptor 1 (Knops blood group))
- ITGAM (integrin subunit alpha M)
- ITGB2 (integrin subunit beta 2)
- PHB1 (prohibitin 1)
- VSIG4 (V-set and immunoglobulin domain containing 4)
